MP_ABNORMAL_HEART_LEFT_VENTRICLE_PRESSURE
Mus musculus, MSigDB 2026.2.Mm, Mammalian Phenotype Ontology

any anomaly in the pressure within the left cardiac ventricle

Exact source: MP:0010754

Members (44):
- Ace2 (angiotensin converting enzyme 2)
- Adcy6 (adenylate cyclase 6)
- Alpk3 (alpha-kinase 3)
- Atp2a2 (ATPase, Ca++ transporting, cardiac muscle, slow twitch 2)
- Bbc3 (BCL2 binding component 3)
- Cnot3 (CCR4-NOT transcription complex, subunit 3)
- Cryab (crystallin, alpha B)
- Ddr2 (discoidin domain receptor family, member 2)
- Des (desmin)
- Dnm1l (dynamin 1-like)
- Dsg2 (desmoglein 2)
- Egfr (epidermal growth factor receptor)
- Fgf2 (fibroblast growth factor 2)
- Fstl3 (follistatin-like 3)
- Hrc (histidine rich calcium binding protein)
- Hspb8 (heat shock protein family B (small) member 8)
- Itgb3 (integrin beta 3)
- Lepr (leptin receptor)
- Maoa (monoamine oxidase A)
- Mus81 (MUS81 structure-specific endonuclease subunit)
- Myh6 (myosin, heavy polypeptide 6, cardiac muscle, alpha)
- Mylk3 (myosin light chain kinase 3)
- Ndufs6 (NADH:ubiquinone oxidoreductase core subunit S6)
- Nkx2-5 (NK2 homeobox 5)
- Nono (non-POU-domain-containing, octamer binding protein)
- Nos2 (nitric oxide synthase 2, inducible)
- Nos3 (nitric oxide synthase 3, endothelial cell)
- Pdlim5 (PDZ and LIM domain 5)
- Pkn1 (protein kinase N1)
- Pln (phospholamban)
- Raf1 (Raf1 proto-oncogene, serine/threonine kinase)
- S100a1 (S100 calcium binding protein A1)
- Slc8a1 (solute carrier family 8 (sodium/calcium exchanger), member 1)
- Srsf5 (serine and arginine-rich splicing factor 5)
- Terc (telomerase RNA component)
- Timp1 (tissue inhibitor of metalloproteinase 1)
- Timp3 (tissue inhibitor of metalloproteinase 3)
- Tnnc1 (troponin C, cardiac/slow skeletal)
- Tnnt2 (troponin T2, cardiac)
- Tph1 (tryptophan hydroxylase 1)
- Trpv1 (transient receptor potential cation channel, subfamily V, member 1)
- Ttn (titin)
- Vegfa (vascular endothelial growth factor A)
- Wrn (Werner syndrome RecQ like helicase)
